PMC3470785-NIHMS377161-supplement-14.pdf-540-ZFP82 ZFP82
Homo sapiens, Enrichr library Rummagene transcription factors

Study: PMC3470785
Set type: gene sets mined from supplementary tables of open-access papers
Resource: https://rummagene.com/

Genes (15):
ARPC5 ESYT2 HNRNPM KLF6 LRRC41 LZTS2 MKS1 PACS2 PDHA1 RNF207 SAMD14 SELENOW SRGAP1 UCHL1 ZNF385B
